MATR3 human tf ARCHS4 coexpression
Homo sapiens, Enrichr library ARCHS4 TFs Coexp

Set type: genes whose expression correlates most with the named gene across public RNA-seq samples
Resource: http://amp.pharm.mssm.edu/archs4

Genes (299):
USP28, UBTD2, BNIP3P17, KIT, PLAC1, HAUS3, GOLGA5, CDCA7L, HORMAD1, AASDHPPT, E2F6, INHA, TMEM245, RP5-928E24.4, CSNK1A1P1, FBXO45, AVPI1, REM1, BRME1, LUZP4, NUDT21, ZBTB2, ABCE1, DPPA2, RP11-392E22.5,
WASF1, HNRNPDL, DCAF4L1, FMO4, DDX43, STAU2, HEATR1, NUP133, PLEKHG4, AP000349.2, TUBB, ELAVL2, RMND1, RAD17, RFXAP, NDC1, CNTNAP3P2, TEAD4, PDZRN3, SMARCA5, SERPINA5, MSL3B, DDX4, HPS3, POU5F1,
ST13, UTF1, GPHA2, KLHDC8A, DCAF4L2, ANKRD7, ASH2L, GMFB, RAB10, ZNF723, RPSA, DPF3, BMI1, CES5AP1, APH1B, RPL12P44, PPP4R4, TRPC5OS, IL11RA, ZNF239, RP11-366M4.11, KTN1, EEF1G, RP11-488L18.3, USP1,
XPC, MSH6, CCT6A, TMEM41A, RASA1, CYP39A1, RNF138, TBPL2, SOCS4, SLC52A3, CNTNAP3P1, DMRT1, WDHD1, MAEL, CTPS1, EIF3L, LANCL1, AC011530.4, SLC41A3, SPIN1, PRKAR2B, ZMYM4, TCP1, RNPS1P1, RP11-29O13.1,
KIZ, AKAP7, TPTE, CEP85L, GIP, TMEM123, RP11-1217F2.22, ZNF418, NUDT11, PDPN, MTA3, PKD1L2, CREBL2, RP11-535M15.2, GATA6, GATA4, RBM46, TOX3, CTB-50E14.5, NRK, PIWIL2, HERC2P2, FYTTD1, RBMXL2, GATA5,
FRG1FP, ZFAND6, GATM, CPEB1, AMHR2, ZNF501, DCAF12L1, HNRNPA1, TPTE2P3, GARIN5A, STK33P1, NFXL1, NLE1, SLC35A5, GLRB, FBXO21, RP11-126O22.1, RP11-324H7.1, PTGES3, MAGEB1, TBCE, OR3A2, TDRD9, TSN, FAM227B,
XPO1, RPRM, LVRN, KHDC3L, RP11-91J3.1, MSH2, PRKD1, GLDC, PSMG2, CRK, TCEA1, ZFP2, SPATA22, PDCD6IP, ZFR, AKIRIN1, FBXO28, BTRC, SRBD1, PTPN12, CHEK1, RP1-27O5.3, UGGT2, RNF215, CCT2,
TEX14, PCMTD2, PIP5K1B, VMA21, SESN1, MROH8, MPDZ, MFF, CTNNAL1, NUDT10, SMC3, MAFF, AC005682.6, ANGEL1, BP-2171C21.2, BEND4, DHX29, CCT4, IFT74, MEIOB, HLTF, FHOD3, MTX3, CDC16, RPL4,
CDC42EP4, CLUL1, DAZL, UNG, PNMA1, PRPSAP1, TAF5, TRIM45, MKRN1, TRIM6, IARS2, REPS1, GALC, FATE1, SYCE1, GCFC2, ADGRA3, NETO2, ZNF705D, SNAPC3, ZNF518A, FAM162B, PLEKHB2, KMT5B, AL590762.7,
C1orf115, ZNF134, URAHP, VN1R87P, ARHGAP12, ZFAND5, TRAPPC8, CTPS2, KLHL5, PRKAB2, NTRK1, RFWD3, HJURP, AP000344.4, CMAS, RP11-404O13.4, HDGFL1, PWWP3B, ATP5F1A, PLCL2, NANOS3, ECT2, GTF2IP4, SLC66A3, AP000349.1,
TXNDC12, MRFAP1, CCT8, CENPA, SPRR2F, PNLDC1, PIWIL1, RPS3AP54, BMPR2, WARS2, RP1-203P18.1, MAPRE1, RNPEP, PRND, TAF1B, WT1, RP11-241F15.1, BP-21264C1.1, DESI2, TBC1D1, ANHX, GPBP1, RAD50, CCDC117, CSE1L,
POTEB3, GLYATL2, CNTFR, PDK3, SPESP1, ZNF479, FGF23, EPB41L5, RNF17, ADORA1, EIF3E, CGNL1, ART5, SLC12A4, GUSBP6, BZW1, HERC5, CLEC4M, JAM2, ABRAXAS1, CTD-2545M3.6, ATXN7L2, WDR47, CCM2L
